# uterine corpus endometrial carcinoma

Organism: Mus musculus
Source: Alliance of Genome Resources disease annotations
Evidence codes: IEA electronic annotation

A uterine corpus cancer that is derives from the inner lining of the uterus.

Associated genes (1):
- Sf3b1 (splicing factor 3b, subunit 1): implicated via orthology, IEA based on HSH155 (Sce)

Identifier: DOID:0050939
Parent terms: is a endometrial carcinoma; is a uterine corpus cancer
